Phenotype: abdominal ventral sensillum campaniformium vc4a
Species: Drosophila melanogaster
Database: FlyBase phenotype annotations (phenotypic class, or the anatomical structure affected)

Genes whose perturbation gives this phenotype (1):
- insc (inscuteable): insc<22> PMID:11171389
